Transcription factor: ZNF548 (zinc finger protein 548)
Species: Homo sapiens
Database: DoRothEA, low-confidence levels D and E
Confidence scale: A (highest, curated) to E (lowest, predicted from motifs or co-expression)

Confidence E, positive mode of regulation (209):
MBD5 MDH2 TUBG1 TRAPPC2B COX5A ZNF841 ZNF154 LRCH1 ZNF527 DDHD1 PSMB5 INPP5B IFRD1 NCBP3 CCNT2 POLDIP2 ZNF17 GPCPD1 ABCA6 CREBRF MALT1 MIPOL1 CDK17 OGA RBM39
CENPC SRSF5 LY9 PCF11 ZNF83 LYST SRRM1 SCHIP1 ZNF638 ZNF875 AKAP11 ZNF274 CYSLTR1 CNOT6L RNF152 KIAA1328 NASP NPAT PHF3 PAN3 ZMYM5 ZNF394 OFD1 DNAJC27 ZNF506
CRBN RNF19A CNTRL DMTF1 ZFP36L1 TRAF1 ATXN7 HNRNPH3 HACE1 ZNF571 STK4 PRMT9 NPHP3 PHIP SMCHD1 ZNF783 ELOVL1 ZNF615 SENP7 N4BP2L1 KMT2E RFX3 ZDHHC17 ZXDA ZNF160
ANKRD44 LRRC70 NDEL1 ZBTB35 CLEC2D TCF4 GARRE1 CNST GOLGA8A ALG13 ATP5F1A SRSF7 EPC1 FGFR1OP2 CLK1 ZNF721 MAPKAPK3 CCDC14 TRAF6 ELK4 ZNF26 BTN2A1 TUFM NACC1 POLK
ZBTB10 TTC17 ZNF141 ZNF333 WSB1 DIP2A GIMAP5 USP12 SIAH1 DDX47 NECAP1 TSC22D1 MTF2 ARL5B TUBE1 SH2D1A PABIR3 PIGA CCDC191 CEP95 KANSL1L ZNF331 ING3 ZNF227 UHRF2
ZNF84 AEBP2 TRAF5 RASA2 YTHDC1 RBM5 PNISR SNRK CNTLN ATF3 FMR1 RLF PELI1 ATF2 TUT4 ZMAT1 SARNP GATAD1 ZBTB20 ZNF140 PELI2 ZNF586 ZSCAN18 NCBP2AS2 CCDC66
RESF1 SP110 DONSON PRDX2 RUFY2 CYC1 ZNF568 GBP1 ZNF442 TRA2B RAPGEF6 ZNF549 ZNF791 KRABD4 POGZ DGKE NDUFB9 FMNL3 ZCCHC8 CREBZF NSUN6 ZNF136 ATP5F1B MRPL37 CEP85L
HSD17B10 LRCH3 CTDSPL2 PTBP2 RSRC2 CDC14A CDKN1B ZNF25 REL GATAD2B GPATCH2L ZNF484 FNBP4 SF1 BTG1 U2SURP ZNF529 CLPP BAZ2B UACA MORC3 ZNF304 RIMKLB FCHSD2 MATR3
ANKRD36B GPATCH8 ZNF550 PDE7A HNRNPH1 ZBTB25 ATAD2B SENP6 PPP1R12A
